Organism: Homo sapiens
Source: Harmonizome dataset GeneRIF Biological Term Annotations
Set type: biological term
Association: gene-biological term associations from literature-supported statements describing functions of genes
Measurement: association by literature curation

Genes (7):
ROCK2 PLK1 ECT2 RACGAP1 RPS6KA1 RHOA HRAS

Set: ingression
